# PMC10150004__F1

Organism: Homo sapiens
Source: Harmonizome dataset PFOCR Pathway Figure Associations 2024
Set type: pathway
Association: protein-pathway associations extracted from figures in published literature
Measurement: association by literature curation

Infection routes, invasion mechanisms, and drug inhibition pathways of human coronaviruses on the nervous system (Pathway Figure Optical Character Recognition, )

Genes (8):
- DPP4 (dipeptidyl peptidase 4)
- TMPRSS2 (transmembrane serine protease 2)
- CXCL9 (C-X-C motif chemokine ligand 9)
- CCL2 (C-C motif chemokine ligand 2)
- ACE2 (angiotensin converting enzyme 2)
- CXCL10 (C-X-C motif chemokine ligand 10)
- TH (tyrosine hydroxylase)
- CCL4 (C-C motif chemokine ligand 4)

Study: PMC10150004
Link: https://pfocr.wikipathways.org/figures/PMC10150004__F1.html
